T Follicular Helper Cell, lymph node
Homo sapiens, Human Reference Atlas ASCT+B tables

Located in: Light Zone
Organ: lymph node
References: Locci M, Havenar-Daughton C, Landais E, Wu J, Kroenke MA, Arlehamn CL, Su LF, Cubas R, Davis MM, Sette A, Haddad EK; International AIDS Vaccine Initiative Protocol C Principal Investigators, Poignard P, Crotty S. Human circulating PD-1+CXCR3-CXCR5+ memory Tfh cells are highly functional and correlate with broadly neutralizing HIV antibody responses. Immunity. 2013 Oct 17;394:758-69. https://doi.org/10.1016/j.immuni.2013.08.031. Epub 2013 Sep 12. PMID: 24035365; PMCID: PMC3996844.; https://doi.org/10.1016/j.immuni.2013.08.031; Dorfman DM, Brown JA, Shahsafaei A, Freeman GJ. Programmed death-1 PD-1 is a marker of germinal center-associated T cells and angioimmunoblastic T-cell lymphoma. Am J Surg Pathol. 2006 Jul;307:802-10. https://doi.org/10.1097/01.pas.0000209855.28282.ce. PMID: 16819321; PMCID: PMC3137919.; https://doi.org/10.1097/01.pas.0000209855.28282.ce

Gene markers (5):
CD3D, CD4, CXCR5, MAF, PDCD1

Protein markers (8):
CD3+, CD4+, CD40L+, CD57+, CD69+, CXCR5+, ICOS+, PD-1+
